Organism: Xenopus tropicalis
Source: Alliance of Genome Resources disease annotations
Evidence codes: IEA electronic annotation

Associated genes (1):
- ubtf (upstream binding transcription factor): implicated via orthology, IEA based on UBTF (Hsa)

Disease: childhood-onset neurodegeneration with brain atrophy
A neurodegenerative disease characterized by loss of motor and cognitive skills between ages 2 and 7 years with progressive cerebral and cerebellar atrophy, resulting in the inability to walk, absence of language, and profound intellectual disability, that has material basis in heterozygous mutation in the UBTF gene on chromosome 17q21.31.
Identifier: DOID:0070474
Synonyms: childhood-onset motor and cognitive regression syndrome with extrapyramidal movement disorder; CONDBA; INFANTILE OR CHILDHOOD ONSET NEURODEGENERATIVE DISEASE, GLOBAL DEVELOPMENTAL DELAY, AND INTELLECTUAL DISABILITY; UBTF E210K NEUROREGRESSION SYNDROME; UBTF-RELATED CONDITION; UBTF-RELATED DISORDER
Parent terms: is a autosomal dominant disease; is a neurodegenerative disease; is a Atrophy
